# eggshell

Organism: Caenorhabditis elegans
Source: WormEnrichr library Anatomy GeneRIF Predicted zscore
Set type: genes predicted for the term from their co-expression with genes already linked to it

Genes (200):
acl-8, acly-2, acs-13, acs-19, bath-40, C01F1.6, C06A1.4, C13B4.1, C14B1.7, C17H12.2, C27D9.1, cbd-1, cdc-48.1, cdc-48.2, ced-3, cept-2, cey-2, cey-3, cgh-1, chc-1, chs-1, cin-4, clk-2, cpar-1, cpb-3,
cpg-1, cpg-2, cpg-3, csr-1, cul-3, cye-1, cyld-1, cyp-31A2, cyp-31A5, D1044.6, dab-1, dagl-2, deps-1, dgtr-1, dna-2, dpf-5, dro-1, duo-1, E02H9.7, efa-6, egg-1, egg-2, egg-3, egg-4, egg-5,
egg-6, elli-1, F31F6.1, F43D2.2, F44E7.4, F54D11.3, F54E12.2, F55A11.7, F56C9.6, farl-11, gfat-1, gfat-2, gla-3, gld-1, gld-4, gldi-2, gldi-5, glh-2, gln-5, glp-1, gtbp-1, gyg-2, H05L14.2, him-6, hmg-12,
hpo-40, hrde-1, ife-3, ima-2, inpp-4B, K04C1.5, K05C4.4, K09D9.12, K11H3.4, K11H3.8, K12D12.5, kars-1, kca-1, klp-15, klp-19, lbp-9, let-99, lin-41, lotr-1, maph-1.2, mars-1, memi-1, memi-2, memi-3, mex-1,
mip-1, mip-2, mrp-4, mrp-7, msh-6, nefr-1, nemp-1, nos-1, npp-14, npp-9, ntl-2.2, oops-1, par-3, par-4, parp-1, perm-1, pid-5, pipp-4P, plk-2, plk-3, pod-1, ppm-1.A, ppw-1, prg-1, ptc-1,
ptr-2, puf-10, puf-11, puf-3, puf-5, puf-8, pup-2, pygl-1, R04D3.3, R07B7.2, R10H10.7, R119.1, rad-54.L, rev-3, rga-3, rme-2, rmh-1, rml-1, rnp-8, rpl-11.1, rpn-1, rpn-2, rskn-1, scav-2, sdha-2,
sep-1, skpo-1, slmp-1, sqv-1, sqv-2, sqv-4, sqv-5, such-1, T01C3.3, T04A8.7, T07C4.3, T19B4.5, T21B10.3, T23H2.3, T24D1.3, tat-3, tbcd-1, tcc-1, tdc-1, uba-1, ubxn-3, ubxn-6, usp-4, vha-7, vit-3,
vit-4, vps-35, vps-54, W06B4.1, wago-1, wago-4, wdr-5.3, wee-1.3, wrn-1, xnd-1, Y102A5C.5, Y41D4B.4, Y48G1BL.5, Y53C12A.11, Y54G11A.1, Y56A3A.16, Y57A10A.31, Y59A8B.21, Y65A5A.2, Y75B12B.1, zim-3, ZK637.6, ztf-20, zwl-1, zyg-9
